microRNA set: mir-101
Species: Sus scrofa
Database: miEAA, miRBase Family precursor

microRNAs (2):
ssc-mir-101-1, ssc-mir-101-2
